Organism: Homo sapiens
Source: GenCC gene-disease validity submissions

Genes (1):
- HAL (histidine ammonia-lyase): limited (autosomal recessive, ClinGen) PMID:7211776 PMID:8486363; supportive (autosomal recessive, Orphanet) PMID:15806399; moderate (autosomal dominant, PanelApp Australia) PMID:15806399 PMID:20156889; limited (autosomal recessive, PanelApp Australia) PMID:15806399 PMID:20156889

Disease: histidinemia
Identifier: MONDO:0009345
